Organism: Homo sapiens
Source: miEAA, NPInter mature

microRNAs (1):
hsa-miR-186-3p

microRNA set: IKBIP
